EPHB6 human kinase ARCHS4 coexpression
Homo sapiens, Enrichr library ARCHS4 Kinases Coexp

Set type: genes whose expression correlates most with the named gene across public RNA-seq samples
Resource: http://amp.pharm.mssm.edu/archs4

Genes (299):
ACAP3, CHRM1, RUNDC3A, RAB6B, STMN3, TNK2, CRTC1, TEF, DGKZ, KCNA2, PTGDS, SLC25A23, SPTBN2, PLEKHM2, AK5, DCTN1, KIAA0513, NPTXR, SYN2, ARNT2, RAB11FIP4, CLSTN3, HPCA, SLC25A22, KLC2,
GDI1, MPPED1, MINK1, CALM3, CCK, ARHGDIG, CD1B, SEPTIN8, CA11, APLP1, AGAP2, ZNF416, OPCML, DLGAP1, CAMTA2, SEPTIN5, PPFIA3, LMTK1, NCS1, ABHD8, OLFM1, GPR162, BCL2L2, VAMP1, CAMK2N1,
KCNJ9, CDK5R2, MAPK8IP2, NDRG2, DNM1, UNC13A, GNAO1, SMIM43, KBTBD11, AGAP3, ITPKA, NRXN2, SMIM10L2A, PPP1R9B, CBX7, GRIN2C, PPFIA4, RIMS3, GABBR1, RIMS4, RPH3A, CEND1, SLC8A2, BRSK1, CDH22,
SPTBN4, KCNQ2, VSNL1, PI4KA, PDXP, RASGRF1, SLC22A17, SPARCL1, SHANK1, CADM3, PSD, ADAM11, APBB1, SYN1, SYP, CPLX1, CPNE6, SYNGAP1, PAQR6, PDZD4, STX1B, CALY, KNDC1, SEPTIN4, MAP1A,
SPRYD3, RAPGEF4, ANKRD24, B3GAT1, IGSF8, ICAM5, CACNA1I, TUBB4A, SLC6A17, CASKIN1, CNTNAP1, KIFC2, LRTM2, PIP5K1C, STX1A, ASPNAT, ARHGEF25, PNMA3, PHF24, NSMF, KIF5A, KCNC3, PRRT2, HSPA12A, HCN2,
SYNGR1, PKD1, CHST1, MAP3K10, MAPT, FAIM2, DNAJC6, DUSP8, TTBK1, TSPOAP1, IQSEC3, SYT1, SNAP91, CAMKK1, IQSEC2, ABCA2, NGB, KIF3C, PNMA8B, TMEM59L, ATP1A3, CABP1, GIT1, NCDN, MAPRE3,
PRKCZ, ATP13A2, DLG4, TMOD2, FBXO44, ARHGEF4, PALM, CAMK2A, PIP4K2B, TPPP, CAMKK2, ABR, SV2A, ADGRL1, NYAP1, MADD, VAMP2, PCDHGC5, KCNA1, KCNC2, ADGRB2, SPTAN1, NPTX1, NDRG4, ATP2B3,
SLC1A2, CHN1, SLC17A7, MAPK8IP1, PPP3R1, RP5-1187M17.10, RNF208, NFIL3, NGEF, DIRAS1, MTSS2, TMEM151A, GABRD, PITPNM3, ADCY1, RAB3A, IQSEC1, JPH3, DOCK3, NAPB, GABRA1, DMTN, KIF1A, ZNF365, PHYHIP,
LMTK3, GALNT17, MAPK8IP3, SLC6A7, SCAMP5, DLGAP3, GNB1, FBXO2, BSN, PLEKHB1, ENC1, CPLX2, BRSK2, FBXO41, CHD5, KCNT1, HPCAL4, PACSIN1, TMEM130, ATP2B2, RPL7AP28, SLC12A5, SYT7, AC255361.1, SRCIN1,
PPP2R2C, TLE5, TCEAL6, SEPTIN3, RAP1GAP, PRRT1, NXPH3, KCNJ4, STXBP1, PRNP, YWHAG, FAM131B, TOLLIP, ITPK1, HAPLN4, DDN, SOHLH1, THRA, DIRAS2, GOLGA7B, MCF2L, VXN, KCNH3, SBF1, MGAT5B,
WBP2, GAS7, CACNG3, CALM1, SCN2B, LGI3, SNPH, SH3GL2, KCNAB2, SYNGR3, CTIF, EPB41L1, MT3, FAM163B, SULT4A1, ADORA1, SNCB, AIFM3, BTBD2, RBFOX1, SV2B, PTPN5, ATXN7L3, UNC5A, SPOCK2,
CAMK2B, CLIP3, LYNX1, TOM1L2, SH3GLB2, SNAP25, PRKAR1B, TMEM151B, PDE2A, KCNS1, HRH3, NRGN, YWHAH, FAM219A, JPH4, MLLT10P2, CLSTN1, MAG, IDS, DNAJB2, MTURN, PRKCB, TRBV6-6, SCN1B
